Angioma hereditary neurocutaneous
Homo sapiens, Enrichr library Rare Diseases AutoRIF ARCHS4 Predictions

Set type: genes associated with a disease
Resource: https://amp.pharm.mssm.edu/geneshot/

Genes (200):
FRYL ZC3H11A EEA1 PCNX1 PTPRB NCKAP1 CALD1 HECTD4 DCHS1 PTPRM FNIP1 ZBTB38 MAP3K2 KIF13A DDX17 LAMA2 RABGAP1 LAMC1 PDGFRB SMG1 WDFY3 ITPRIPL2 HAPSTR1 BACE1 SMARCA2
AFF4 SKIC3 LRP1 CDC42BPA COL12A1 SOS2 STXBP5 UBR4 USP24 CLEC14A AP000769.1 DYNC1H1 AKT3 HERC2 MPRIP LIMCH1 ZYG11B RBMS2 CDC42BPB STARD13 CAMSAP2 PARVA AKAP11 DNAJC10 CPD
FSTL1 MYLK RIC1 MYCBP2 SLK PALLD ARHGAP21 SH3PXD2A SNX13 CEP350 VPS13C TANC1 IL6ST FKBP9 TIMP2 PCMTD1 INTS3 LRP6 LAMA4 FAT4 DIP2B DOCK9 TACC1 N4BP2L2 DGKH
LAMB1 ARHGEF12 USP53 TNKS2 JCAD MBNL2 DOCK1 ANKRD17 PPFIBP1 RGPD5 RIN2 VPS13D TAOK1 DDR2 UTRN NEK7 SPG11 OGT SVEP1 POGZ LAMB2 MED13 BLTP1 BMPR2 EXOC6B
SPTBN1 PTAR1 DST TJP1 DNAJB14 ERBIN LTBP2 ARID1B RALGAPB KMT2C MACF1 BIRC6 ITGB1 ATP2B4 HIPK3 DLG1 TANC2 GLS EIF4G3 HERC2P2 PTPN21 PFKFB2 RICTOR SLC35F5 WNK1
FRY PPP1CB SASH1 UBR5 CSNK1A1 LMO7 HECTD1 MPDZ GOLGA4 TSPYL1 RAPH1 CDH11 ATL3 RGPD6 GOLGB1 SECISBP2L SNTB2 USP34 LPP SAMD4A EPAS1 RANBP2 PIK3C2A FBN1 SYNE1
EPG5 SYNE2 TNS2 LNPEP EDEM3 TRIP12 TASOR SEMA5A VPS13B ANKRD50 RASAL2 KIAA0232 TEAD1 ARHGEF17 CRIM1 ERC1 AHNAK TGFBR2 DMXL1 CLOCK MYO9A DENND4C REEP3 KANSL1L REV3L
ADAM10 SPTAN1 TULP4 PALM2AKAP2 FNDC3B HERC1 KIF5B VGLL3 UACA RNF169 CPEB4 NFAT5 COBLL1 RALGAPA1 DNAJC13 MED13L HUWE1 GNG12 TRIO COL16A1 HEG1 NR2C2 UBR3 FNDC3A KCNMA1
